# pericyte cell differentiation

Organism: Danio rerio
Source: Gene Ontology annotations
Aspect: biological process
Evidence codes: IMP mutant phenotype

The process in which a relatively unspecialized cell acquires the specialized features of a pericyte cell.

Genes annotated directly (3):
- foxf2b (forkhead box F2b): acts upstream of or within, IMP PMID:27068588
- pdgfba (platelet derived growth factor subunit Ba): acts upstream of or within, IMP PMID:34310924
- pdgfrb (platelet-derived growth factor receptor, beta polypeptide): acts upstream of or within, IMP PMID:34310924

Identifier: GO:1904238
Parent terms: is a cell differentiation
